# Treatment Related Acute Myeloid Leukaemia

Organism: Homo sapiens
Source: Harmonizome dataset DisGeNET Gene-Disease Associations
Set type: disease
Association: gene-disease associations curated from genetic association studies
Measurement: genetic association by data aggregation from genome-wide association and other genetic association studies

Genes (63):
CCR7 ELL NPM1 CPOX GSTP1 KMT2A BRCA2 CBFB RAD51 PTPN11 PAG1 KLF1 CLCA2 DAP ERCC2 EBP BCR MDM2 MSH2 NUP98 MLLT10 OPN1LW SEPTIN2 FN1 CD19
PRG4 NRM FRYL CD34 HLX TP53 TAL1 RUNX1 PEBP1 BCL2 GSTM1 RUNX1T1 EIF4E EPO MECOM FLT3 MYH11 DNMT3A TBX22 FANCB PPP1R15B MYC CBFA2T3 TOP2A REG1A
CREBBP NCAM1 KAT6A GSTT1 PDGFRA RAF1 GAS7 HOXA9 TOP1 BRCA1 SEPTIN9 SEPTIN6 PCBP4

Link: https://www.disgenet.org/browser/0/1/0/C1336735
